# Fulminant hepatitis

Organism: Homo sapiens
Source: Human Phenotype Ontology gene annotations

Acute hepatitis complicated by acute liver failure with hepatic encephalopathy occurring less than 8 weeks after the onset of jaundice.

Genes with this phenotype in their diseases (4):
- IL18BP (interleukin 18 binding protein): hepatitis, fulminant viral, susceptibility to (OMIM:618549, 1/1)
- KRT18 (keratin 18): cirrhosis, familial (OMIM:215600, 1/5)
- SH2D1A (SH2 domain containing 1A): X-linked lymphoproliferative disease due to SH2D1A deficiency (OMIM:308240, 1/6)
- XIAP (X-linked inhibitor of apoptosis): X-linked lymphoproliferative disease due to SH2D1A deficiency (OMIM:308240, 1/6)

Identifier: HP:0004787
Parent terms: is a Fulminant hepatic failure; is a Hepatitis
